Relations of Homo sapiens UFC1 in curated interaction databases, through Pathway Commons

UFC1 interacts with AHCYL1 (BioGRID) [PMID 22939629]; ANKRD11 (IntAct/BioGRID) [PMID 32296183]; ATP6V1B2 (BioGRID) [PMID 22939629]; ATP6V1F (BioGRID) [PMID 22939629]; AURKA (BioGRID) [PMID 32989298]; CAPG (BioGRID) [PMID 26344197]; CAT (BioGRID) [PMID 26344197]; CCR1 (BioGRID) [PMID 33961781]; CDK5RAP3 (IntAct/BioGRID) [PMID 17353931, 20164180, 37595036]; CLNS1A (BioGRID) [PMID 22939629]; COX17 (BioGRID) [PMID 26344197]; CRIP1 (BioGRID) [PMID 26344197]; DDRGK1 (IntAct/BioGRID) [PMID 26186194, 28514442, 32807901, 33961781, 37595036]; ETFA (BioGRID) [PMID 26344197]; FBXL17 (BioGRID) [PMID 31560077]; FKBP1A (BioGRID) [PMID 26344197]; GEMIN4 (IntAct/BioGRID) [PMID 32296183]; HINT1 (BioGRID) [PMID 26344197]; KIRREL3 (IntAct) [PMID 25902260]; LDHB (BioGRID) [PMID 26344197]; LYPLA2 (BioGRID) [PMID 26344197]; NECAP1 (BioGRID) [PMID 26344197]; NECAP2 (BioGRID) [PMID 26344197]; NEDD8 (BioGRID) [PMID 26344197]; NTAQ1 (IntAct/BioGRID) [PMID 32296183].
UFC1 interacts with PCMT1 (BioGRID) [PMID 26344197]; PIPSL (BioGRID) [PMID 22939629]; PRKN (IntAct) [PMID 32814053]; PSMC2 (BioGRID) [PMID 22939629]; RPS27A (BioGRID) [PMID 22939629]; SAR1B (BioGRID) [PMID 35271311]; SOD1 (BioGRID) [PMID 26344197]; SPR (BioGRID) [PMID 26344197]; TAGLN2 (BioGRID) [PMID 26344197]; TALDO1 (BioGRID) [PMID 26344197]; TKT (BioGRID) [PMID 22939629]; TPT1 (BioGRID) [PMID 28846114]; TRIM67 (BioGRID) [PMID 36215168]; TTC9C (BioGRID) [PMID 22939629]; TYMS (BioGRID) [PMID 22939629]; UBA3 (BioGRID) [PMID 22939629]; UBA5 (IntAct/BioGRID) [PMID 20562859, 24966333, 28514442, 33961781, 35271311]; UBA52 (BioGRID) [PMID 22939629]; UBB (BioGRID) [PMID 22939629]; UBC (BioGRID) [PMID 22939629]; UBE2H (BioGRID) [PMID 22939629]; UBXN1 (BioGRID) [PMID 22939629]; UBXN7 (BioGRID) [PMID 22939629]; UFL1 (IntAct/BioGRID) [PMID 32545848, 32807901, 33961781, 37595036]; UFM1 (BioGRID) [PMID 15071506, 22939629, 26344197, 35271311].
UFC1 interacts with UNK (BioGRID) [PMID 22939629]; USP34 (BioGRID) [PMID 22939629]; USP9X (BioGRID) [PMID 22939629]; VCL (BioGRID) [PMID 22939629]; VHL (IntAct) [PMID 17353931]; YKT6 (BioGRID) [PMID 26344197]; ZFYVE19 (BioGRID) [PMID 22939629]; ZNRD2 (BioGRID) [PMID 22939629]; ZPR1 (BioGRID) [PMID 22939629]; ZYX (BioGRID) [PMID 22939629].